Organism: Saccharomyces cerevisiae S288C
Source: Gene Ontology annotations
Aspect: molecular function
Evidence codes: IDA direct assay; IEA electronic annotation

Genes annotated directly (2):
- BI2 (cytochrome b mRNA maturase bI2): enables, IDA PMID:8670880; IEA
- DNA2 (bifunctional ATP-dependent DNA helicase/ssDNA endodeoxyribonuclease DNA2): enables, IDA PMID:22684504

Genes annotated directly: enables, IEA (8):
APN2, DIN7, EXO1, MKT1, RAD2, RAD27, USB1, YEN1

Further genes annotated to more specific terms (151):
YCL019W, YLR410W-B, YLR157C-B, NPP2, RRP6, YPR158W-B, REX3, RPR1, POP6, YHR214C-B, YNL284C-B, POL32, YLR035C-A, RNH201, DIS3, Q0255, MRS1, NOB1, SWT1, RNH70, MLH2, YAR009C, SUV3, CCR4, RAT1,
RNH1, YOR192C-B, RPR2, DOM34, NUC1, YBR012W-B, BI3, RPS3, POL3, DPB3, FLP1, MUS81, DDP1, RAD55, YER138C, IRE1, RNY1, YJR027W, FCF1, RRP17, RNH202, NTG2, YMR045C, YPL060C-A, DSS1,
YDR034C-D, PSO2, LCL3, YDR316W-B, LAS1, MLH1, SSD1, SEN34, POP7, NGL2, RAD1, SPO11, BI4, RPM1, NGL1, MRE11, PMS1, NME1, YGR027W-B, YDR261C-D, POP5, YBL005W-B, CUE2, POP4, DPB4,
YLR227W-B, RCL1, YDR261W-B, YBL100W-B, VMA1, AI3, AI4, DXO1, MRPL3, YBL055C, TRM2, YDR210C-D, YPR158C-D, HO, SLX4, RAI1, MRPL15, POL2, YGR161W-B, PAN2, POP3, TRZ1, AI5_BETA, POP1, YNL054W-B,
YJL113W, CCE1, YGR109W-B, AI5_ALPHA, YDR365W-B, YPR137C-B, YML045W, SCEI, YOR142W-B, SLX1, DBR1, YER160C, YOR343W-B, YDR098C-B, YIL082W-A, YGR038C-B, YSH1, YJR029W, YHL009W-B, XRN1, YPR170W-B, RNH203, SEN15, POP2, VMS1,
SEN54, MIP1, RPP1, YOL103W-B, APN1, YFL002W-A, YMR050C, YGR161C-D, YDR210W-B, YPL257W-B, NPP1, POL31, OGG1, YML039W, EXO5, REX4, SEN2, MMS4, NTG1, REX2, POP8, RAD10, RPM2, SAE2, RNT1,
NGL3

GO term: nuclease activity
Catalysis of the cleavage of ester linkages within nucleic acids.
Identifier: GO:0004518
Parent terms: is a catalytic activity, acting on a nucleic acid
Child terms with annotated genes: endonuclease activity (133); exonuclease activity (42); DNA nuclease activity (40); RNA nuclease activity (108)
